# serine-type endopeptidase inhibitor activity

Organism: Nakaseomyces glabratus CBS 138
Source: Gene Ontology annotations
Aspect: molecular function
Evidence codes: IEA electronic annotation

Binds to and stops, prevents or reduces the activity of a serine-type endopeptidase.

Genes annotated directly (1):
- KEX2 (kexin KEX2): enables, IEA

Identifier: GO:0004867
Parent terms: is a endopeptidase inhibitor activity
